Organism: Homo sapiens
Source: Alliance of Genome Resources disease annotations
Evidence codes: IAGP association of genotype and phenotype; IEA electronic annotation

Associated genes (2):
- RHOBTB1 (Rho related BTB domain containing 1): implicated via orthology, IEA based on RhoBTB (Dme)
- RHOBTB2 (Rho related BTB domain containing 2): implicated via orthology, IEA based on RhoBTB (Dme) | implicated, IAGP

Disease: developmental and epileptic encephalopathy 64
A developmental and epileptic encephalopathy characterized by infantile onset of seizures, severe intellectual disabilities, impaired motor functions, movement disorders, and postnatal microcephaly that has material basis in heterozygous mutation in the RHOBTB2 gene on chromosome 8p21.
Identifier: DOID:0070375
Synonyms: DEE64; early infantile epileptic encephalopathy 64; EIEE64; RHOBTB2-RELATED CONDITION
Parent terms: is a early infantile epileptic encephalopathy; is a autosomal dominant disease; is a developmental and epileptic encephalopathy
